KRTAP5-6 (Homo sapiens): relations recorded in curated interaction databases

KRTAP5-6 interacts with ADAM12 (IntAct/BioGRID) [PMID 32296183]; ADAMTSL4 (IntAct/BioGRID) [PMID 25416956]; C22orf39 (IntAct) [PMID 32296183]; CATSPER1 (IntAct/BioGRID) [PMID 25416956, 32296183]; CCN3 (IntAct/BioGRID) [PMID 32296183]; COL8A1 (IntAct/BioGRID) [PMID 32296183]; CRCT1 (IntAct/BioGRID) [PMID 32296183]; CREB5 (IntAct/BioGRID) [PMID 25416956, 32296183]; CYSRT1 (IntAct/BioGRID) [PMID 32296183]; DDIT4L (IntAct/BioGRID) [PMID 32296183]; GLRX3 (IntAct/BioGRID) [PMID 25416956, 29892012, 32296183]; GUCD1 (IntAct/BioGRID) [PMID 32296183]; HOXA1 (IntAct/BioGRID) [PMID 25416956, 32296183]; INCA1 (IntAct/BioGRID) [PMID 32296183]; KRT31 (IntAct/BioGRID) [PMID 32296183]; KRTAP1-1 (IntAct/BioGRID) [PMID 32296183]; KRTAP1-3 (IntAct/BioGRID) [PMID 32296183]; KRTAP1-5 (IntAct/BioGRID) [PMID 32296183]; KRTAP10-1 (BioGRID) [PMID 25416956]; KRTAP10-3 (BioGRID) [PMID 25416956]; KRTAP10-5 (IntAct/BioGRID) [PMID 25416956]; KRTAP10-7 (IntAct/BioGRID) [PMID 25416956, 32296183]; KRTAP10-8 (IntAct/BioGRID) [PMID 25416956, 32296183]; KRTAP10-9 (IntAct/BioGRID) [PMID 25416956]; KRTAP11-1 (IntAct/BioGRID) [PMID 32296183].
KRTAP5-6 interacts with KRTAP12-1 (IntAct/BioGRID) [PMID 32296183]; KRTAP12-3 (IntAct/BioGRID) [PMID 32296183]; KRTAP13-3 (IntAct/BioGRID) [PMID 32296183]; KRTAP17-1 (IntAct/BioGRID) [PMID 32296183]; KRTAP26-1 (IntAct/BioGRID) [PMID 25416956, 32296183]; KRTAP3-3 (IntAct/BioGRID) [PMID 32296183]; KRTAP4-1 (IntAct/BioGRID) [PMID 32296183]; KRTAP4-11 (IntAct) [PMID 32296183]; KRTAP4-12 (IntAct/BioGRID) [PMID 25416956, 32296183]; KRTAP4-2 (IntAct/BioGRID) [PMID 25416956, 32296183]; KRTAP5-1 (IntAct/BioGRID) [PMID 32296183]; KRTAP5-7 (IntAct/BioGRID) [PMID 32296183]; KRTAP5-9 (IntAct/BioGRID) [PMID 25416956, 32296183]; KRTAP9-2 (IntAct/BioGRID) [PMID 25416956, 32296183]; KRTAP9-3 (IntAct/BioGRID) [PMID 32296183]; KRTAP9-4 (IntAct/BioGRID) [PMID 25416956]; KRTAP9-8 (IntAct/BioGRID) [PMID 32296183]; LBX1 (IntAct/BioGRID) [PMID 32296183]; LCE1A (IntAct/BioGRID) [PMID 32296183]; LCE1B (IntAct/BioGRID) [PMID 32296183]; LCE1C (IntAct/BioGRID) [PMID 32296183]; LCE1D (IntAct/BioGRID) [PMID 32296183]; LCE1E (IntAct/BioGRID) [PMID 32296183]; LCE1F (IntAct/BioGRID) [PMID 32296183]; LCE2A (IntAct/BioGRID) [PMID 32296183].
KRTAP5-6 interacts with LCE2C (IntAct/BioGRID) [PMID 32296183]; LCE2D (IntAct) [PMID 32296183]; LCE3A (IntAct/BioGRID) [PMID 32296183]; LCE3B (IntAct/BioGRID) [PMID 32296183]; LCE3C (IntAct/BioGRID) [PMID 32296183]; LCE3D (IntAct/BioGRID) [PMID 32296183]; LCE3E (IntAct/BioGRID) [PMID 32296183]; LCE4A (IntAct/BioGRID) [PMID 32296183]; LCE5A (IntAct/BioGRID) [PMID 32296183]; LELP1 (IntAct/BioGRID) [PMID 32296183]; LINGO1 (IntAct/BioGRID) [PMID 32296183]; LMNTD2 (IntAct) [PMID 32296183]; MAPKBP1 (IntAct/BioGRID) [PMID 32296183]; MEOX2 (IntAct/BioGRID) [PMID 25416956, 32296183]; MYPOP (IntAct/BioGRID) [PMID 32296183]; NBPF19 (BioGRID) [PMID 32296183]; NLK (IntAct/BioGRID) [PMID 25416956]; NOTCH2NLA (IntAct/BioGRID) [PMID 25416956, 31515488, 32296183]; NOTCH2NLC (IntAct) [PMID 32296183]; NOTO (IntAct/BioGRID) [PMID 32296183]; NR1D2 (IntAct/BioGRID) [PMID 32296183]; NR4A3 (IntAct/BioGRID) [PMID 32296183]; NUFIP2 (IntAct/BioGRID) [PMID 25416956, 32296183]; OTX1 (IntAct/BioGRID) [PMID 25416956, 32296183]; OXER1 (IntAct/BioGRID) [PMID 32296183].
KRTAP5-6 interacts with PLSCR1 (IntAct/BioGRID) [PMID 25416956]; POU4F2 (IntAct/BioGRID) [PMID 32296183]; RGS17 (IntAct/BioGRID) [PMID 32296183]; RGS19 (IntAct/BioGRID) [PMID 32296183]; RGS20 (IntAct/BioGRID) [PMID 25416956, 32296183]; SMCP (IntAct/BioGRID) [PMID 25416956, 32296183]; SPRY2 (IntAct/BioGRID) [PMID 25416956]; VGLL3 (IntAct/BioGRID) [PMID 32296183]; YY1 (IntAct/BioGRID) [PMID 32296183].